Organism: Mus musculus (genes given as human orthologs)
Source: Harmonizome dataset MPO Gene-Phenotype Associations
Set type: phenotype
Association: gene-phenotype associations from phenotyping studies of knockout mice
Measurement: association by various assays depending on phenotype

Genes (80):
HDC, NF2, TRPV4, SLC6A2, UCHL1, CDK5R1, HTR1F, FRZB, GPR3, LEP, PTGS1, OPRM1, RAC3, CEP41, MYSM1, GBX1, BAMBI, CACNA2D3, KCNIP3, NMUR2, TRPV1, TRPM3, LPAR5, NTRK1, GRK5,
NPEPPS, UBE3B, FMR1, TRPA1, TRPM8, PRKAR1B, TLR4, MRGPRD, PROKR1, CTSC, HDAC4, TRPV3, CACNA1B, MECP2, TRPC6, FXR2, MGLL, HOXB8, NAV2, GRIK5, GIT2, NDN, GRIA4, UCP2, VWA1,
LGALS1, SRSF4, KCNA6, ABCC4, CLCN6, HTR7, FAAH, LXN, PIRT, GRIA3, HMGN3, P2RX6, PTGS2, IL10, PCSK2, NTSR2, CNR1, WHRN, GRM5, CAPN7, KDM8, PPM1F, ADORA2A, P2RX3, PTPRZ1,
GALR2, MYO7A, TPP1, PRLHR, HOXD1

Gene list: increased thermal nociceptive threshold
a greater than average point at which thermal pain sensation is first detectable (Mammalian Phenotype Ontology, MP_0001973)
Link: http://www.informatics.jax.org/searches/Phat.cgi?id=MP:0001973
